Phenotype: decreased size of the cilium in the multiciliated epidermal cell
Species: Xenopus laevis
Database: Xenbase phenotype annotations
Description: An abnormal reduction in the size of the cilium in the multiciliated epidermal cell.
Identifier: XPO:0133453
Synonyms: abnormally small cilium in multiciliated epidermal cell

Genes whose perturbation gives this phenotype (6):
- atp4a.S (ATPase H+/K+ transporting subunit alpha S homeolog): morpholino injection PMID:25848696
- htt.L (huntingtin L homeolog): morpholino injection PMID:26192473
- dkk1.L (dickkopf WNT signaling pathway inhibitor 1 L homeolog): mRNA injection PMID:25848696
- dkk1.S (dickkopf WNT signaling pathway inhibitor 1 S homeolog): mRNA injection PMID:25848696
- htt.S (huntingtin S homeolog): morpholino injection PMID:26192473
- atp4a.L (ATPase H+/K+ transporting subunit alpha L homeolog): morpholino injection PMID:25848696
